GO term: nucleotide-excision repair
Species: Candida tropicalis MYA-3404
Database: Gene Ontology annotations
Description: A DNA repair process in which a small region of the strand surrounding the damage is removed from the DNA helix as an oligonucleotide. The small gap left in the DNA helix is filled in by the sequential action of DNA polymerase and DNA ligase. Nucleotide excision repair recognizes a wide range of substrates, including damage caused by UV irradiation (pyrimidine dimers and 6-4 photoproducts) and chemicals (intrastrand cross-links and bulky adducts).
Identifier: GO:0006289
Synonyms: NER; pyrimidine-dimer repair, DNA damage excision
Parent terms: is a DNA repair
Aspect: biological process
Evidence codes: IEA electronic annotation

Genes annotated directly: acts upstream of or within, IEA (12):
- RAD14 (Rad14p)
- RAD23 (Rad23p)
- CTRG_05587 (uncharacterized protein)
- FPG1 (Fpg1p)
- CTRG_00333 (uncharacterized protein)
- RAD2 (ssDNA endodeoxyribonuclease)
- OGG1 (8-oxoguanine glycosylase)
- CTRG_00802 (TFIIH/NER complex ATPase/helicase subunit)
- CTRG_05493 (TFIIH complex subunit)
- RAD3 (TFIIH/NER complex ATP-dependent 5'-3' DNA helicase subunit)
- RAD1 (ssDNA endodeoxyribonuclease)
- CTRG_01802 (peptide-N4-(N-acetyl-beta-glucosaminyl)asparagine amidase)
